Gene list: MP_KIDNEY_CORTICOMEDULLARY_CYST
Species: Mus musculus
Database: MSigDB 2026.2.Mm, Mammalian Phenotype Ontology
Description: presence of one or more abnormal membranous sacs in the corticomedullary junction of the kidney
Exact source: MP:0011308

Members (6):
- Gpc3 (glypican 3)
- Invs (inversin)
- Nphp1 (nephronophthisis 1 (juvenile) homolog (human))
- Ptgs2 (prostaglandin-endoperoxide synthase 2)
- Sdccag8 (serologically defined colon cancer antigen 8)
- Wwtr1 (WW domain containing transcription regulator 1)
